GO term: DNA/DNA annealing activity
Species: Candidozyma auris
Database: Gene Ontology annotations
Description: An activity that facilitates the formation of a complementary double-stranded DNA molecule.
Identifier: GO:1990814
Synonyms: DNA reannealing activity
Parent terms: is a single-stranded DNA binding; is a catalytic activity, acting on DNA; is a annealing activity
Aspect: molecular function
Evidence codes: IEA electronic annotation

Genes annotated directly (4):
- B9J08_000133: contributes to, IEA
- B9J08_001305: contributes to, IEA
- B9J08_002675: enables, IEA
- B9J08_005341: contributes to, IEA
